PMC6883319 F4
Homo sapiens, Enrichr library PFOCR Pathways 2023

Study: PMC6883319
Set type: genes read from a pathway figure of a published paper
Resource: https://pfocr.wikipathways.org/

Genes (24):
- LDLR (low density lipoprotein receptor)
- CPT1A (carnitine palmitoyltransferase 1A)
- FASN (fatty acid synthase)
- ALDOC (aldolase, fructose-bisphosphate C)
- ELOVL6 (ELOVL fatty acid elongase 6)
- CD36 (CD36 molecule (CD36 blood group))
- RELA (RELA proto-oncogene, NF-kB subunit)
- G3BP1 (G3BP stress granule assembly factor 1)
- ACACA (acetyl-CoA carboxylase alpha)
- SCD (stearoyl-CoA desaturase)
- SOD2 (superoxide dismutase 2)
- RBBP8 (RB binding protein 8, endonuclease)
- ATF4 (activating transcription factor 4)
- ICAM1 (intercellular adhesion molecule 1)
- PFKM (phosphofructokinase, muscle)
- LDHB (lactate dehydrogenase B)
- IHH (Indian hedgehog signaling molecule)
- USP10 (ubiquitin specific peptidase 10)
- HIF1A (hypoxia inducible factor 1 subunit alpha)
- NRF1 (nuclear respiratory factor 1)
- SCAP (SREBF chaperone)
- LDHA (lactate dehydrogenase A)
- PTH (parathyroid hormone)
- HMGCS1 (3-hydroxy-3-methylglutaryl-CoA synthase 1)
